WP_MACROPHAGE_STIMULATING_PROTEIN_MSP_SIGNALING
Homo sapiens, MSigDB 2026.2.Hs, WikiPathways

Macrophage stimulating protein MSP signaling

Exact source: WP5353

Members (108):
- PIK3R1 (phosphoinositide-3-kinase regulatory subunit 1)
- SHC1 (SHC adaptor protein 1)
- IL1B (interleukin 1 beta)
- COL4A1 (collagen type IV alpha 1 chain)
- GAB1 (GRB2 associated binding protein 1)
- FN1 (fibronectin 1)
- GSK3B (glycogen synthase kinase 3 beta)
- MAPK14 (mitogen-activated protein kinase 14)
- ZEB2 (zinc finger E-box binding homeobox 2)
- HK2 (hexokinase 2)
- CLDN1 (claudin 1)
- WNT10B (Wnt family member 10B)
- TJP1 (tight junction protein 1)
- VEGFA (vascular endothelial growth factor A)
- ELK1 (ETS transcription factor ELK1)
- FOS (Fos proto-oncogene, AP-1 transcription factor subunit)
- RAF1 (Raf-1 proto-oncogene, serine/threonine kinase)
- RPS6KA5 (ribosomal protein S6 kinase A5)
- PARP1 (poly(ADP-ribose) polymerase 1)
- IBSP (integrin binding sialoprotein)
- SNAI2 (snail family transcriptional repressor 2)
- SOCS1 (suppressor of cytokine signaling 1)
- MAPK9 (mitogen-activated protein kinase 9)
- BGLAP (bone gamma-carboxyglutamate protein)
- MST1R (macrophage stimulating 1 receptor)
- DUSP4 (dual specificity phosphatase 4)
- MAPK8 (mitogen-activated protein kinase 8)
- ITGB1 (integrin subunit beta 1)
- IL10 (interleukin 10)
- SMAD1 (SMAD family member 1)
- NFKB1 (nuclear factor kappa B subunit 1)
- MAP2K2 (mitogen-activated protein kinase kinase 2)
- RPS6KA1 (ribosomal protein S6 kinase A1)
- NDRG1 (N-myc downstream regulated 1)
- MAPK1 (mitogen-activated protein kinase 1)
- SLPI (secretory leukocyte peptidase inhibitor)
- RPS6 (ribosomal protein S6)
- PTEN (phosphatase and tensin homolog)
- IL6 (interleukin 6)
- PCNA (proliferating cell nuclear antigen)
- GRB2 (growth factor receptor bound protein 2)
- IFNB1 (interferon beta 1)
- SMAD9 (SMAD family member 9)
- MAPK3 (mitogen-activated protein kinase 3)
- PLCG1 (phospholipase C gamma 1)
- MAP2K1 (mitogen-activated protein kinase kinase 1)
- SLC2A1 (solute carrier family 2 member 1)
- CLDN5 (claudin 5)
- PDPK1 (3-phosphoinositide dependent protein kinase 1)
- CDH2 (cadherin 2)
- PRKCB (protein kinase C beta)
- CXCL2 (C-X-C motif chemokine ligand 2)
- SMAD5 (SMAD family member 5)
- CSF3 (colony stimulating factor 3)
- PDGFRA (platelet derived growth factor receptor alpha)
- FZD1 (frizzled class receptor 1)
- PPARGC1A (PPARG coactivator 1 alpha)
- PDCD4 (programmed cell death 4)
- DUSP1 (dual specificity phosphatase 1)
- AKT1 (AKT serine/threonine kinase 1)
- NR4A1 (nuclear receptor subfamily 4 group A member 1)
- TGFB1 (transforming growth factor beta 1)
- MMP9 (matrix metallopeptidase 9)
- SP7 (Sp7 transcription factor)
- PDGFRB (platelet derived growth factor receptor beta)
- DUSP6 (dual specificity phosphatase 6)
- JUN (Jun proto-oncogene, AP-1 transcription factor subunit)
- RPS6KA3 (ribosomal protein S6 kinase A3)
- SRC (SRC proto-oncogene, non-receptor tyrosine kinase)
- CSF2 (colony stimulating factor 2)
- NR0B2 (nuclear receptor subfamily 0 group B member 2)
- TP53 (tumor protein p53)
- MTOR (mechanistic target of rapamycin kinase)
- VIM (vimentin)
- CXCL1 (C-X-C motif chemokine ligand 1)
- SMAD2 (SMAD family member 2)
- IGF1R (insulin like growth factor 1 receptor)
- KLK15 (kallikrein related peptidase 15)
- PTK2 (protein tyrosine kinase 2)
- ABL1 (ABL proto-oncogene 1, non-receptor tyrosine kinase)
- ACTA2 (actin alpha 2, smooth muscle)
- LDHA (lactate dehydrogenase A)
- CXCL8 (C-X-C motif chemokine ligand 8)
- SMAD3 (SMAD family member 3)
- RPS6KB1 (ribosomal protein S6 kinase B1)
- ZEB1 (zinc finger E-box binding homeobox 1)
- RPS6KA4 (ribosomal protein S6 kinase A4)
- SOCS3 (suppressor of cytokine signaling 3)
- TNF (tumor necrosis factor)
- CTNNB1 (catenin beta 1)
- RELA (RELA proto-oncogene, NF-kB subunit)
- CXCL5 (C-X-C motif chemokine ligand 5)
- FGFR1 (fibroblast growth factor receptor 1)
- MST1 (macrophage stimulating 1)
- EGR1 (early growth response 1)
- OCLN (occludin)
- SMAD6 (SMAD family member 6)
- KDR (kinase insert domain receptor)
- ACACA (acetyl-CoA carboxylase alpha)
- CXCL10 (C-X-C motif chemokine ligand 10)
- CCL2 (C-C motif chemokine ligand 2)
- SIX1 (SIX homeobox 1)
- CPT1A (carnitine palmitoyltransferase 1A)
- CDH1 (cadherin 1)
- PRKAA2 (protein kinase AMP-activated catalytic subunit alpha 2)
- CRKL (CRK like proto-oncogene, adaptor protein)
- HSPB1 (heat shock protein family B (small) member 1)
- FLT1 (fms related receptor tyrosine kinase 1)
